Organism: Rattus norvegicus
Source: Alliance of Genome Resources disease annotations
Evidence codes: IEA electronic annotation

Associated genes (7):
- Pank1 (pantothenate kinase 1): implicated via orthology, IEA based on CAB1 (Sce), fbl (Dme)
- Pank2 (pantothenate kinase 2): implicated via orthology, IEA based on CAB1 (Sce), PANK2 (Hsa), Pank2 (Mmu), fbl (Dme)
- Pank3 (pantothenate kinase 3): implicated via orthology, IEA based on CAB1 (Sce), fbl (Dme)
- Pank4 (pantothenate kinase 4): implicated via orthology, IEA based on CAB1 (Sce)
- Snca (synuclein alpha): marker via orthology, IEA based on SNCA (Hsa)
- Sncb (synuclein, beta): marker via orthology, IEA based on SNCB (Hsa)
- Sncg (synuclein, gamma): marker via orthology, IEA based on SNCG (Hsa)

Disease: pantothenate kinase-associated neurodegeneration
A neurodegeneration with brain iron accumulation that has material basis in autosomal recessive inheritance of mutation in the PANK2 gene on chromosome 20p13.
Identifier: DOID:3981
Synonyms: brain iron accumulation type I syndrome; Hallervorden Spatz disease; Hallervorden Spatz syndrome; Harp Syndrome; Hypoprebetalipoproteinemia, Acanthocytosis, Retinitis Pigmentosa, and Pallidal Degeneration; juvenile-onset neuroaxonal dystrophies
Parent terms: is a autosomal recessive disease; is a neurodegeneration with brain iron accumulation; is a movement disease; is a basal ganglia disease; is a Nervous System Heredodegenerative Disorders
